establishment of tissue polarity (GO:0007164)
Drosophila melanogaster, FlyEnrichr library GO Biological Process GeneRIF

Set type: genes linked to the term through PubMed papers that mention both

Genes (19):
ft, Rap1, Pkn, cno, scb, Rok, Vang, ds, kermit, fz, Galphao, Patj, fw, crb, pk, mys, Tre1, l(2)gl, nmo
